Cell type: Natural killer (NK) cells, Lung
Species: Mus musculus
Database: singleCellBase
Subtypes: NK cells; Immature Natural killer (NK) cells
Papers: Lung Single-Cell Signaling Interaction Map Reveals Basophil Role in Macrophage Imprinting | High-dimensional analysis reveals a pathogenic role of inflammatory monocytes in experimental diffuse alveolar hemorrhage | Murine single-cell RNA-seq reveals cell-identity- and tissue-specific trajectories of aging | CDK7 Inhibition Potentiates Genome Instability Triggering Anti-Tumor Immunity in Small Cell Lung Cancer | Collagen-producing lung cell atlas identifies multiple subsets with distinct localization and relevance to fibrosis
Tissue: Lung

Markers, PMID 30318149 (1):
- Ccl5 (C-C motif chemokine ligand 5)

Markers, PMID 31391335 (2):
Klra4, Klra8

Markers, PMID 31754020 (2):
- Klrb1c (killer cell lectin-like receptor subfamily B member 1C)
- Nkg7 (natural killer cell group 7 sequence)

Markers, PMID 31883968 (1):
Ncr1

Markers, PMID 32317643 (2):
- Gzmb (granzyme B)
- Nkg7 (natural killer cell group 7 sequence)

Markers, PMID 32461220 (1):
Ncr1

Markers, PMID 32473656 (8):
Eomes Fasl Gzma Gzmb Klra4 Klrb1c Klrk1 Ncr1

Markers, PMID 32747815 (5):
Rpl10a, Rps15a, Ctla2a, Emb, Ccr2

Markers, PMID 32747815 (5):
- Nfkbia (nuclear factor of kappa light polypeptide gene enhancer in B cells inhibitor, alpha)
- Ccl4 (C-C motif chemokine ligand 4)
- Gadd45b (growth arrest and DNA-damage-inducible 45 beta)
- Pim1 (Pim1, proto-oncogene, serine/threonine kinase)
- Icam1 (intercellular adhesion molecule 1)

Markers, PMID 32747815 (2):
- Ly6c2 (lymphocyte antigen 6 family memberC2)
- Kcnj8 (potassium inwardly-rectifying channel, subfamily J, member 8)

Markers, PMID 33357452 (1):
- Klrb1c (killer cell lectin-like receptor subfamily B member 1C)

Markers, PMID 33397719 (1):
- Nkg7 (natural killer cell group 7 sequence)
